Organism: Homo sapiens
Source: UniBind robust binding sites
Method: ChIP-seq peaks with a well-placed motif match, within 1000 bases of a transcription start site; from most of the collection's experiments

Genes with a site, most supported first (198):
MEAF6, MTF1, CCDC30, EBNA1BP2, CFAP57, MIR6733, PARS2, MRPS21, THBS3-AS1, MIR92B, THBS3, MTX1, AL356441.1, TMEM9, ENKUR, THNSL1, POLL, DPCD, SLC25A22, PANO1, KIF18A, METTL15, KBTBD4, NDUFS3, KF459542.1,
BBS1, SPTBN2, AP001885.2, POLD3, UVRAG, ENSG00000255507, ANKRD42, ANKRD42-DT, MPZL3, DPAGT1, C2CD2L, ITFG2, ITFG2-AS1, ENSG00000258325, PEX5, AC018653.1, MYG1, MYG1-AS1, DUSP6, ENSG00000257407, RFC5, AKAP11, NEK5, LOC101929657, TTC5,
AL356019.1, THTPA, PCNX4, PCNX4-DT, CHURC1-FNTB, CHURC1, COQ6, FAM161B, TMED8, SAMD15, VPS13C, ENSG00000259251, AC013553.3, AAGAB, IQCH, KIF23, KIF23-AS1, THAP10, LRRC49, WDR93, PEX11A, BAIAP3, IFT38, SMIM22, COG7,
LOC124903667, LOC112694756, TMEM107, ENSG00000266824, CFAP52, STX8, DRC3, TOM1L2, WIPF2, KCNH4, BRCA1, NBR2, DUSP3, COX11, STXBP4, MYO5B, UBXN6, AC011498.1, PLIN5, PIN1, PIN1-DT, SWSAP1, DCAF15, ADGRE5, SLC27A1,
PIK3R2, ENSG00000268173, ENSG00000269145, APLP1, PPP5C, VRK3, ZNF473, ZNF473CR, ZNF473-AS1, ENSG00000268889, MYADM, HSPBP1, ZSCAN5A, ZSCAN5A-AS1, ZNF446, AC012313.7, MZF1, RPL23AP79, MAPRE3, SIX3, SIX3-AS1, PPP1R21, ENSG00000272663, DGUOK, INO80B,
INO80B-WBP1, NPHP1, IFT70B, IFT70A, TRIP12, FBXO36, C20orf96, ID1, ENSG00000289875, TTLL9, HNF4A, R3HDML-AS1, SYS1, SYS1-DBNDD2, SPATA2, DYRK1A, AP001437.1, AP001437.2, RSPH1, RSPH1-DT, KIAA1671, PES1, PICK1, CBY1, FAM227A,
HACL1, BTD, NEK10, AC099535.2, KIF9, KLHL18, ABHD14A-ACY1, ABHD14A, DNAH12, SPICE1, ENSG00000285943, RUVBL1, ZBBX, DNAJC19, SOX2-OT, DRC9, RPL35A, TTC23L, TTC23L-AS1, G3BP1, ATOX1, LOC100652758, RUFY1, TRIM41, ZNF184,
AL021918.5, EFHC1, TUBE1, FAM229B, ENSG00000227910, ENSG00000287588, MCM7, AP4M1, GNB2, FAM185A, AC105052.5, IFT56, UBN2, LETM2, RNF139, RNF139-DT, DNAAF11, STOML2, TOR2A, GPR107, ENSG00000289226, TTF1, WDR13

Transcription factor: RFX2 (regulatory factor X2)
